GO term: negative regulation of apoptotic process
Species: Sus scrofa
Database: Gene Ontology annotations
Description: Any process that stops, prevents, or reduces the frequency, rate or extent of cell death by apoptotic process.
Identifier: GO:0043066
Synonyms: anti-apoptosis; down regulation of apoptosis; down-regulation of apoptosis; downregulation of apoptosis
Parent terms: is a regulation of apoptotic process; is a negative regulation of programmed cell death
Regulates: negatively regulates apoptotic process
Child terms with annotated genes: negative regulation of muscle cell apoptotic process (20); negative regulation of myeloid cell apoptotic process (4); negative regulation of glial cell apoptotic process (7); negative regulation of neuron apoptotic process (71); negative regulation of apoptotic process in bone marrow cell (1); negative regulation of execution phase of apoptosis (5); negative regulation of epithelial cell apoptotic process (10); negative regulation of leukocyte apoptotic process (16); negative regulation of fibroblast apoptotic process (2); negative regulation of endothelial cell apoptotic process (15); negative regulation of anoikis (10); negative regulation of mesenchymal cell apoptotic process (1); negative regulation of apoptotic signaling pathway (107)
Aspect: biological process
Evidence codes: IBA biological aspect of ancestor; IEA electronic annotation; ISS sequence or structural similarity

Genes annotated directly (7):
- WT1 (WT1 transcription factor): involved in, IBA; IEA; ISS
- LTF (lactotransferrin): involved in, ISS (occurs in osteoblast)
- MED1 (mediator complex subunit 1): involved in, ISS; IEA
- CLEC5A (C-type lectin domain containing 5A): involved in, ISS; IEA
- BIRC5 (baculoviral IAP repeat containing 5): involved in, ISS; IBA; IEA
- TMEM14A (transmembrane protein 14A): involved in, ISS; IEA
- CAPN3 (calpain 3): involved in, ISS; IBA

Genes annotated directly: involved in, IEA (186):
GREM1, PHIP, PIDD1, FMN2, ZNF830, A0A286ZRG3, ANGPT4, WNT5A, MTDH, PLK3, MAPK7, XBP1, VTCN1, PINK1, MRE11, FXN, RIPK1, SMAD6, ERFE, CDK1, WFS1, ANGPT1, SUPV3L1, LAMTOR5, CAT,
DAB2, IL6, KLHL20, TMBIM4, THBS1, KRT18, MYO18A, PLK1, IFIT3, PTGS2, HMGA2, PRAME, GCLC, SHH, HYPK, DDX3X, PAK2, CCND2, A0A287A923, GATA1, HAX1, RAF1, TENT5B, SND1, SRC,
CIAPIN1, HCK, SERPINB9, COMP, HTR2B, GLO1, LOC100517101, DYRK3, HTT, BIRC6, NIBAN2, LOC100625127, ATF5, CARD14, GCG, CHD8, PSMD10, SIX4, FAIM, EPO, OSR1, SOX8, WNK3, KIF14, BARD1,
HIP1R, LOC100513450, MCL1, ZNF268, CBL, ASCL1, RELA, SHC1, PKHD1, ANGPTL4, MICAL1, CKMT1A, FOXO1, NUPR1, PLAUR, HSPA5, SOX10, PDPK1, DDIAS, CLN3, BABAM2, SON, PDCD10, BNIP3L, NUGGC,
RNF144B, NR1H4, TEK, ANKLE2, ZNF16, FIGNL1, TAF9, TMBIM6, FOXE3, ATAD3A, CTNNB1, LEF1, DNAJC3, LOC100624852, MDM4, CAAP1, DAPK1, A0A8W4F7C7, GATA4, SFRP1, NPM1, PSEN1, MIF, MDM2, CIB1,
PRKDC, SPRY2, CD74, TAF9B, TREM2, BAD, RASA1, DNAJA1, PTK2B, AVP, CD44, BCL2A1, HIPK3, NUAK2, CSF1R, RPS3A, PIK3R1, IFI6, GAS1, RPS6KB1, LOC100517830, TNFRSF18, MGMT, WNT1, CREB1,
NUP62, SMAD5, ARF4, SIAH2, A0A287AHD6, TMIGD1, POU4F1, PPT1, APIP, RPS6KA3, IER3, API5, FSTL1, TFRC, COPS5, PRDX5, NTRK1, GATA6, CD27, LOC102165807, PRKAA2, MMP9, PAX2, GRK5, AGAP2,
LOC100737881, BCL3, LOC100737926, KDR, AVEN, NTSR1, ASNS, PRLR, PRELID1, HSPD1, SNCA

Genes annotated directly: involved in, IBA (25):
- A0A287BH83
- A0A8D1C1A9
- AKT2 (AKT serine/threonine kinase 2)
- AKT3 (AKT serine/threonine kinase 3)
- BAX (BCL2 associated X, apoptosis regulator)
- BCL2L10 (BCL2 like 10)
- BOK (BCL2 family apoptosis regulator BOK)
- CASP16 (caspase 16)
- CERKL (ceramide kinase like)
- EGFR (epidermal growth factor receptor)
- ERBB2 (erb-b2 receptor tyrosine kinase 2)
- ERBB3 (erb-b2 receptor tyrosine kinase 3)
- FAS (Fas cell surface death receptor)
- HIGD1A (HIG1 hypoxia inducible domain family member 1A)
- HSPB1 (heat shock protein family B (small) member 1)
- HSPB6 (heat shock protein family B (small) member 6)
- LOC100622590 (putative inhibitor of apoptosis)
- NAA35 (N-alpha-acetyltransferase 35, NatC auxiliary subunit)
- PTMA (prothymosin alpha)
- PTMS (parathymosin)
- SH3RF3 (SH3 domain containing ring finger 3)
- TAX1BP1 (Tax1 binding protein 1)
- TFAP2B (transcription factor AP-2 beta)
- TRIAP1 (TP53 regulated inhibitor of apoptosis 1)
- UBE2Z (ubiquitin conjugating enzyme E2 Z)

Genes annotated directly: involved in, IEA; IBA (5):
BCL2L1 KDSR PIM1 PIM2 PIM3

Genes annotated directly: involved in, IEA; ISS (7):
VEGFA, CTH, PROC, PRKAA1, POU3F3, AQP1, GHRL

Genes annotated directly: involved in, IBA; IEA (17):
- AREL1 (apoptosis resistant E3 ubiquitin protein ligase 1)
- ARHGAP10 (Rho GTPase activating protein 10)
- AXL (AXL receptor tyrosine kinase)
- BCL2L2 (BCL2 like 2)
- BIRC2 (baculoviral IAP repeat containing 2)
- CRYAA (crystallin alpha A)
- CRYAB (crystallin alpha B)
- ERBB4 (erb-b2 receptor tyrosine kinase 4)
- FATE1 (fetal and adult testis expressed 1)
- GAS6 (growth arrest specific 6)
- HGF (hepatocyte growth factor)
- MIEN1 (migration and invasion enhancer 1)
- RHBDD1 (rhomboid domain containing 1)
- SH3RF1 (SH3 domain containing ring finger 1)
- SH3RF2 (SH3 domain containing ring finger 2)
- SPHK1 (sphingosine kinase 1)
- XIAP (X-linked inhibitor of apoptosis)

Genes annotated directly: involved in, ISS (7):
- ANG (angiogenin)
- IGF1 (insulin like growth factor 1)
- IGF1R (insulin like growth factor 1 receptor)
- MYC (MYC proto-oncogene, bHLH transcription factor)
- SOX9 (SRY-box transcription factor 9)
- STAT5A (signal transducer and activator of transcription 5A)
- STAT5B (signal transducer and activator of transcription 5B)

Complexes and other annotated entities (2):
- sRNA (ENSSSCG00070003869.1): involved in, IEA
- sRNA (ENSSSCG00070004137.1): involved in, IEA

Further genes annotated to more specific terms (165):
GPRASP3, TRIM32, CCL2, ISL1, ITGAV, LRRK2, KRT8, PRKCA, LRP6, EN1, URI1, STUB1, MAPK8IP2, HCLS1, HMOX1, SNAI2, FGF20, PTRH2, ALOX12, ZPR1, NTF4, CFLAR, ZNF304, RNF34, TMBIM1,
DLL1, GATA3, ATP5IF1, ATAD5, FZD9, NONO, PRKCH, SEMA3E, PTPN1, RHOA, SERPINB13, PAK4, PPP1R10, IL4, SLC1A1, HMGB2, NPPC, MT3, PTCRA, MARCHF7, TOX3, CCAR2, A0A287AMB0, ACKR3, G2E3,
NRBP2, STAT3, SCG2, YAP1, NEUROD1, MPV17L, FZD1, WNT16, RETREG1, NTRK2, AR, PRKN, IL13, PPIA, TNFAIP3, PLA2G3, NRP1, SNAI1, TMEM161A, NGF, RACK1, NOTCH1, GPR35, NFE2L2, PARL,
KDM1A, CHL1, TERT, MAZ, ESR1, NTF3, NR4A2, MEF2C, CDKN2D, LYPD3, NFATC4, POU3F4, PPARGC1A, IRS2, HIF1A, DNMT1, CITED1, HAND2, PPEF2, RAMP2, CRLF1, SELENOS, CLU, TSC22D3, IL10,
NDNF, NKX2-5, FOXB1, ARG2, GDNF, NME5, GRINA, IL6ST, CNTF, PRKCQ, SLC25A5, ATF4, PSME3, CLCF1, TYRO3, TLE1, GHITM, CNTFR, SFRP2, MDK, BRCA1, CCL19, GRIA4, CSF2, BAG3,
SNX6, ADRB2, CREB3, ICAM1, TNF, FZD3, F2R, UNC5B, BDNF, APOH, HYOU1, EN2, CXCL12, CIDEA, FAIM2, SYVN1, MAG, SOD2, MERTK, FGG, VSTM2L, SLC35F6, ST3GAL1, BCL2L12, TGFBR1,
SERPINE1, DIPK2A, HERPUD1, PLXND1, PEA15, DFFA, ITGA5, PRKCI, ITGB1, SOD1, IL27RA, AURKB, TNIP2, VPS54, TPT1
